Organism: Homo sapiens
Source: Harmonizome dataset HMDB Metabolites of Enzymes
Set type: metabolite
Association: protein-metabolite associations by manual literature curation
Measurement: association by literature curation

Genes (34):
- APOA1 (apolipoprotein A1)
- APOA4 (apolipoprotein A4)
- APOA5 (apolipoprotein A5)
- APOB (apolipoprotein B)
- APOC3 (apolipoprotein C3)
- APOE (apolipoprotein E)
- CD36 (CD36 molecule (CD36 blood group))
- CEL (carboxyl ester lipase)
- CES1 (carboxylesterase 1)
- CETP (cholesteryl ester transfer protein)
- CPT1A (carnitine palmitoyltransferase 1A)
- CPT1B (carnitine palmitoyltransferase 1B)
- CPT2 (carnitine palmitoyltransferase 2)
- DGAT1 (diacylglycerol O-acyltransferase 1)
- DGAT2 (diacylglycerol O-acyltransferase 2)
- LIPA (lipase A, lysosomal acid type)
- LIPC (lipase C, hepatic type)
- LIPE (lipase E, hormone sensitive type)
- LIPF (lipase F, gastric type)
- LIPG (lipase G, endothelial type)
- LPL (lipoprotein lipase)
- MGLL (monoglyceride lipase)
- MOGAT1 (monoacylglycerol O-acyltransferase 1)
- MOGAT2 (monoacylglycerol O-acyltransferase 2)
- MOGAT3 (monoacylglycerol O-acyltransferase 3)
- MTTP (microsomal triglyceride transfer protein)
- P4HB (prolyl 4-hydroxylase subunit beta)
- PLB1 (phospholipase B1)
- PNLIP (pancreatic lipase)
- PNLIPRP1 (pancreatic lipase related protein 1)
- PNLIPRP2 (pancreatic lipase related protein 2 (gene/pseudogene))
- PNPLA3 (patatin like domain 3, 1-acylglycerol-3-phosphate O-acyltransferase)
- PNPLA4 (patatin like domain 4, phospholipase and triacylglycerol lipase)
- SLC27A1 (solute carrier family 27 member 1)

Gene list: TG(16:0/24:1(15Z)/18:1(9Z))
Link: http://www.hmdb.ca/metabolites/HMDB44229
